Gene list: Ascorbic Acid
Species: Homo sapiens
Database: Harmonizome dataset CTD Gene-Chemical Interactions
Link: http://ctdbase.org/detail.go?type=chem&acc=D001205
Set type: chemical
Association: gene-chemical associations by manual literature curation
Measurement: association by literature curation

Genes (195):
CCND1, SRC, CASP6, HSPA5, PON1, ACHE, TH, BBC3, NFE2L3, CFTR, GUCY1B1, PTGS2, NES, MPO, MAP2K3, CYP11A1, HIF1A, CASP2, HP, PNP, SLC11A2, SLC22A7, VIP, XRCC1, SDHA,
LEP, IREB2, NOS2, UGT2B17, IGF1R, CDK4, CYBRD1, PDIA3, SP1, CYCS, GPX1, GAL, PRL, VCAM1, TGFB1, GPC1, APOB, FOXA2, CEBPA, OGDH, NOX1, CD44, MLH1, LXN, FTL,
GSTM1, RAN, SOD1, ATP5F1B, CTSD, CDK6, GH1, NFKBIA, BCHE, TBC1D4, RAC1, TFRC, FBP1, TNF, ANXA5, CDKN1A, SP3, CASP9, GAMT, MYH11, APOA1, BAD, TNFSF10, IL1B, PFKFB1,
ARHGDIB, CYP2E1, BAX, IL4, RPSA, NFKB1, STAT1, NDRG1, VHL, PON2, CDKN2A, BCO1, GAPDH, HMOX1, CYP2A6, MDM2, CCNA1, ACTA2, TP53, HPRT1, CRP, TLR4, TLR2, PLG, PLS3,
CCNE2, IFNG, GLO1, UGT1A6, BCL2, SUCLG2, NOS3, MAPK1, SP4, NOX4, H2AX, CCND3, CYP3A4, CASP7, GGT1, SLC23A1, CCND2, SLC2A4, IRS1, CNN1, PEBP1, GUSB, LCK, CDK2, SERPINE1,
SLC23A2, PLAT, PCNA, MAPK9, CYP1A1, CCNB1, AKT1, AKR1B1, BGLAP, FYN, SP7, IL10, HSP90AB1, CYP1A2, SPP1, KLRK1, MAPK8, CAT, FSHB, SOD3, NQO1, CDK1, RELA, MAP2, CNTF,
AGT, YWHAE, TRPC5, CYBA, EPAS1, PDGFRB, CASP3, MAP2K6, TYR, IKZF1, SFTPB, P4HTM, MAP3K5, CD69, MAPK14, MMP13, GSR, SPARC, GFAP, ARPC5, MSH2, CA9, LHB, HTN3, MT3,
BCL2L1, APP, CXCL1, ABCC2, MYB, CXCL8, ICAM1, CASP8, PSME2, NFE2L2, NKX2-1, NFE2L1, LYN, MAPK3, STAT3, TIMP1, PARP1, ALDH2, SOD2, TSHB
